Compound: PD230017
Species: Homo sapiens
Database: Probes & Drugs

Targets (12):
- ALDH1A1 (aldehyde dehydrogenase 1 family member A1): biochemical pActivity 5.8
- APBA1 (amyloid beta precursor protein binding family A member 1): biochemical pActivity 5.08
- CACNA1B (calcium voltage-gated channel subunit alpha1 B): biochemical pActivity 5.08
- FBXO3 (F-box protein 3): biochemical pActivity 4.7
- FFP: biochemical pActivity 4.7
- KDM4E (lysine demethylase 4E): biochemical pActivity 5.0
- KMT2A (lysine methyltransferase 2A): biochemical pActivity 4.65
- MAPT (microtubule associated protein tau): biochemical pActivity 4.47
- MEN1 (menin 1): biochemical pActivity 4.65
- MPI (mannose phosphate isomerase): biochemical pActivity 4.8
- RORC (RAR related orphan receptor C): biochemical pActivity 4.78
- TGR: biochemical pActivity 4.3
